Organism: Xenopus tropicalis
Source: Gene Ontology annotations
Aspect: biological process
Evidence codes: IBA biological aspect of ancestor

Genes annotated directly (1):
- gpx1 (glutathione peroxidase 1): involved in, IBA

GO term: response to selenium ion
Any process that results in a change in state or activity of a cell or an organism (in terms of movement, secretion, enzyme production, gene expression, etc.) as a result of a stimulus from selenium ion.
Identifier: GO:0010269
Parent terms: is a response to chemical
